# gmeb-3 (SAND domain-containing protein)

Organism: Caenorhabditis elegans
Source: TransmiR v3, literature

Activated microRNAs (1):
- cel-mir-243: PMID 18794350
